Organism: Danio rerio
Source: Alliance of Genome Resources disease annotations
Evidence codes: IEA electronic annotation

Associated genes (1):
- fezf1 (FEZ family zinc finger 1): implicated via orthology, IEA based on FEZF1 (Hsa)

Disease: hypogonadotropic hypogonadism 22 with or without anosmia
A hypogonadotropic hypogonadism that has material basis in homozygous mutation in the FEZF1 gene on chromosome 7q31.
Identifier: DOID:0090081
Synonyms: FEZF1-RELATED CONDITION; HH22
Parent terms: is a autosomal recessive disease; is a hypogonadotropic hypogonadism; is a Olfaction Disorders
